Set: MPS II - Hunter syndrome
Species: Homo sapiens
Database: Harmonizome dataset Reactome Pathways 2014
Set type: pathway

Genes (121):
- ABCC5 (ATP binding cassette subfamily C member 5)
- ACAN (aggrecan)
- AGRN (agrin)
- ARSB (arylsulfatase B)
- B3GALT6 (beta-1,3-galactosyltransferase 6)
- B3GAT1 (beta-1,3-glucuronyltransferase 1)
- B3GAT2 (beta-1,3-glucuronyltransferase 2)
- B3GAT3 (beta-1,3-glucuronyltransferase 3)
- B3GNT1
- B3GNT2 (UDP-GlcNAc:betaGal beta-1,3-N-acetylglucosaminyltransferase 2)
- B3GNT3 (UDP-GlcNAc:betaGal beta-1,3-N-acetylglucosaminyltransferase 3)
- B3GNT4 (UDP-GlcNAc:betaGal beta-1,3-N-acetylglucosaminyltransferase 4)
- B3GNT7 (UDP-GlcNAc:betaGal beta-1,3-N-acetylglucosaminyltransferase 7)
- B4GALT1 (beta-1,4-galactosyltransferase 1)
- B4GALT2 (beta-1,4-galactosyltransferase 2)
- B4GALT3 (beta-1,4-galactosyltransferase 3)
- B4GALT4 (beta-1,4-galactosyltransferase 4)
- B4GALT5 (beta-1,4-galactosyltransferase 5)
- B4GALT6 (beta-1,4-galactosyltransferase 6)
- B4GALT7 (beta-1,4-galactosyltransferase 7)
- BCAN (brevican)
- BGN (biglycan)
- CD44 (CD44 molecule (IN blood group))
- CHP1 (calcineurin like EF-hand protein 1)
- CHPF (chondroitin polymerizing factor)
- CHPF2 (chondroitin polymerizing factor 2)
- CHST1 (carbohydrate sulfotransferase 1)
- CHST11 (carbohydrate sulfotransferase 11)
- CHST12 (carbohydrate sulfotransferase 12)
- CHST13 (carbohydrate sulfotransferase 13)
- CHST14 (carbohydrate sulfotransferase 14)
- CHST15 (carbohydrate sulfotransferase 15)
- CHST2 (carbohydrate sulfotransferase 2)
- CHST3 (carbohydrate sulfotransferase 3)
- CHST5 (carbohydrate sulfotransferase 5)
- CHST6 (carbohydrate sulfotransferase 6)
- CHST7 (carbohydrate sulfotransferase 7)
- CHST9 (carbohydrate sulfotransferase 9)
- CHSY1 (chondroitin sulfate synthase 1)
- CHSY3 (chondroitin sulfate synthase 3)
- CSGALNACT1 (chondroitin sulfate N-acetylgalactosaminyltransferase 1)
- CSGALNACT2 (chondroitin sulfate N-acetylgalactosaminyltransferase 2)
- CSPG4 (chondroitin sulfate proteoglycan 4)
- CSPG5 (chondroitin sulfate proteoglycan 5)
- DCN (decorin)
- DSE (dermatan sulfate epimerase)
- DSEL (dermatan sulfate epimerase like)
- EXT1 (exostosin glycosyltransferase 1)
- EXT2 (exostosin glycosyltransferase 2)
- FMOD (fibromodulin)
- GLB1 (galactosidase beta 1)
- GLB1L (galactosidase beta 1 like)
- GLCE (glucuronic acid epimerase)
- GNS (glucosamine (N-acetyl)-6-sulfatase)
- GPC1 (glypican 1)
- GPC2 (glypican 2)
- GPC3 (glypican 3)
- GPC4 (glypican 4)
- GPC5 (glypican 5)
- GPC6 (glypican 6)
- GUSB (glucuronidase beta)
- GXYLT1 (glucoside xylosyltransferase 1)
- GXYLT2 (glucoside xylosyltransferase 2)
- HAS1 (hyaluronan synthase 1)
- HAS2 (hyaluronan synthase 2)
- HAS3 (hyaluronan synthase 3)
- HEXA (hexosaminidase subunit alpha)
- HEXB (hexosaminidase subunit beta)
- HMMR (hyaluronan mediated motility receptor)
- HPSE (heparanase)
- HPSE2 (heparanase 2 (inactive))
- HS2ST1 (heparan sulfate 2-O-sulfotransferase 1)
- HS3ST1 (heparan sulfate-glucosamine 3-sulfotransferase 1)
- HS3ST2 (heparan sulfate-glucosamine 3-sulfotransferase 2)
- HS3ST3A1 (heparan sulfate-glucosamine 3-sulfotransferase 3A1)
- HS3ST3B1 (heparan sulfate-glucosamine 3-sulfotransferase 3B1)
- HS3ST4 (heparan sulfate-glucosamine 3-sulfotransferase 4)
- HS3ST5 (heparan sulfate-glucosamine 3-sulfotransferase 5)
- HS3ST6 (heparan sulfate-glucosamine 3-sulfotransferase 6)
- HS6ST1 (heparan sulfate 6-O-sulfotransferase 1)
- HS6ST2 (heparan sulfate 6-O-sulfotransferase 2)
- HS6ST3 (heparan sulfate 6-O-sulfotransferase 3)
- HSPG2 (heparan sulfate proteoglycan 2)
- HYAL1 (hyaluronidase 1)
- HYAL2 (hyaluronidase 2)
- HYAL3 (hyaluronidase 3)
- IDS (iduronate 2-sulfatase)
- IDUA (alpha-L-iduronidase)
- KERA (keratocan)
- LUM (lumican)
- LYVE1 (lymphatic vessel endothelial hyaluronan receptor 1)
- NAGLU (N-acetyl-alpha-glucosaminidase)
- NCAN (neurocan)
- NDST1 (N-deacetylase and N-sulfotransferase 1)
- NDST2 (N-deacetylase and N-sulfotransferase 2)
- NDST3 (N-deacetylase and N-sulfotransferase 3)
- NDST4 (N-deacetylase and N-sulfotransferase 4)
- OGN (osteoglycin)
- OMD (osteomodulin)
- PAPSS1 (3'-phosphoadenosine 5'-phosphosulfate synthase 1)
- PAPSS2 (3'-phosphoadenosine 5'-phosphosulfate synthase 2)
- PRELP (proline and arginine rich end leucine rich repeat protein)
- SDC1 (syndecan 1)
- SDC2 (syndecan 2)
- SDC3 (syndecan 3)
- SDC4 (syndecan 4)
- SGSH (N-sulfoglucosamine sulfohydrolase)
- SLC26A1 (solute carrier family 26 member 1)
- SLC26A2 (solute carrier family 26 member 2)
- SLC35B2 (solute carrier family 35 member B2)
- SLC35B3 (solute carrier family 35 member B3)
- SLC35D2 (solute carrier family 35 member D2)
- SLC9A1 (solute carrier family 9 member A1)
- ST3GAL1 (ST3 beta-galactoside alpha-2,3-sialyltransferase 1)
- ST3GAL2 (ST3 beta-galactoside alpha-2,3-sialyltransferase 2)
- ST3GAL3 (ST3 beta-galactoside alpha-2,3-sialyltransferase 3)
- ST3GAL4 (ST3 beta-galactoside alpha-2,3-sialyltransferase 4)
- ST3GAL6 (ST3 beta-galactoside alpha-2,3-sialyltransferase 6)
- STAB2 (stabilin 2)
- UST (uronyl 2-sulfotransferase)
- VCAN (versican)
